Organism: Homo sapiens
Source: Probes & Drugs

Targets (9):
- CHEK1 (checkpoint kinase 1): biochemical pActivity 8.01
- FLT3 (fms related receptor tyrosine kinase 3): biochemical pActivity 8.97
- KCNH2 (potassium voltage-gated channel subfamily H member 2): cellular pActivity 4.23
- KIT (KIT proto-oncogene, receptor tyrosine kinase): biochemical pActivity 5.73
- MAP3K7 (mitogen-activated protein kinase kinase kinase 7): biochemical pActivity 7.19
- PRKAA2 (protein kinase AMP-activated catalytic subunit alpha 2): biochemical pActivity 7.74
- PRKAB1 (protein kinase AMP-activated non-catalytic subunit beta 1): biochemical pActivity 7.74
- PRKAG1 (protein kinase AMP-activated non-catalytic subunit gamma 1): biochemical pActivity 7.74
- RPS6KB1 (ribosomal protein S6 kinase B1): biochemical pActivity 7.04

Compound: FLT3/CHK1-IN-1
